# GDP-dissociation inhibitor activity

Organism: Homo sapiens
Source: Gene Ontology annotations
Aspect: molecular function
Evidence codes: IBA biological aspect of ancestor; IDA direct assay; IEA electronic annotation; IMP mutant phenotype; ISS sequence or structural similarity; TAS traceable author statement

Prevents the dissociation of GDP from a GTPase, thereby preventing GTP from binding.

Genes annotated directly (10):
- CCDC88A (coiled-coil and HOOK domain protein 88A): enables, IDA PMID:27621449
- EIF5 (eukaryotic translation initiation factor 5): enables, IBA
- GDI1 (GDP dissociation inhibitor 1): enables, IDA (part of positive regulation of toll-like receptor signaling pathway; occurs in endoplasmic reticulum; has input RAB13; has input RAB1A; directly positively regulates GTPase activity) PMID:35343654; TAS PMID:7849400; IEA
- GPSM1 (G protein signaling modulator 1): enables, IDA PMID:11024022; IBA
- GPSM2 (G protein signaling modulator 2): enables, ISS; IBA; IEA
- ITGB1BP1 (integrin subunit beta 1 binding protein 1): enables, IDA PMID:11807099
- NGB (neuroglobin): enables, IDA (has input GNAI1; has input GNAO1) PMID:12860983
- RANBP1 (RAN binding protein 1): enables, IMP (has input RCC1) PMID:7616957
- RGS14 (regulator of G protein signaling 14): enables, IDA PMID:15917656; IEA
- SH3BP4 (SH3 domain binding protein 4): enables, IMP PMID:22575674; IBA

Genes annotated directly: enables, IEA (5):
ARHGDIG, CHM, CHML, GDI2, SESN2

Further genes annotated to more specific terms (2):
- ARHGDIB (Rho GDP dissociation inhibitor beta)
- ARHGDIA (Rho GDP dissociation inhibitor alpha)

Identifier: GO:0005092
Synonyms: GDI
Parent terms: is a GTPase regulator activity
Child terms with annotated genes: Rab GDP-dissociation inhibitor activity (2); Rho GDP-dissociation inhibitor activity (3)
